Set: Increased Myeloid Cell Number MP:0013663
Species: Mus musculus
Database: Enrichr library MGI Mammalian Phenotype Level 4 2024
Set type: genes associated with a phenotype
Resource: http://www.informatics.jax.org/

Genes (11):
- Chordc1 (cysteine and histidine rich domain containing 1)
- Lrba (LPS-responsive beige-like anchor)
- Kras (Kras proto-oncogene, GTPase)
- Rnf20 (ring finger protein 20)
- Sting1 (stimulator of interferon response cGAMP interactor 1)
- Tusc2 (tumor suppressor 2, mitochondrial calcium regulator)
- Macroh2a1 (macroH2A.1 histone)
- Raph1 (Ras association (RalGDS/AF-6) and pleckstrin homology domains 1)
- Tnfaip3 (tumor necrosis factor, alpha-induced protein 3)
- Sesn1 (sestrin 1)
- Cbfb (core binding factor beta)
